Organism: Homo sapiens
Source: Gene Ontology annotations
Aspect: molecular function
Evidence codes: IEA electronic annotation; ISS sequence or structural similarity

Genes annotated directly (1):
- DHDH (dihydrodiol dehydrogenase): enables, IEA; ISS

GO term: galactose 1-dehydrogenase (NADP+) activity
Catalysis of the reaction: D-galactose + NADP+ = D-galactonolactone + NADPH.
Identifier: GO:0047910
Parent terms: is a oxidoreductase activity, acting on the CH-OH group of donors, NAD or NADP as acceptor
